positive regulation of morphogenesis of an epithelium
Homo sapiens, Gene Ontology annotations

Any process that activates or increases the frequency, rate or extent of morphogenesis of an epithelium.

Identifier: GO:1905332
Synonyms: positive regulation of epithelium morphogenesis; up regulation of epithelium morphogenesis; up regulation of morphogenesis of an epithelium; up-regulation of epithelium morphogenesis; up-regulation of morphogenesis of an epithelium; upregulation of epithelium morphogenesis
Parent terms: is a positive regulation of developmental process; is a regulation of morphogenesis of an epithelium
Regulates: positively regulates morphogenesis of an epithelium
Child terms with annotated genes: positive regulation of branching involved in lung morphogenesis (1); renal vesicle induction (2); positive regulation of mesenchymal to epithelial transition involved in metanephros morphogenesis (4); positive regulation of branching involved in ureteric bud morphogenesis (16); positive regulation of convergent extension involved in gastrulation (2); positive regulation of otic vesicle morphogenesis (1); positive regulation of epithelial tube formation (9); positive regulation of blood vessel branching (6); positive regulation of endothelial tube morphogenesis (2)
Aspect: biological process
Evidence codes: IDA direct assay; IMP mutant phenotype

Genes annotated directly (2):
- GJA1 (gap junction protein alpha 1): involved in, IMP (occurs in luminal layer of epithelium) PMID:30992345
- MMRN2 (multimerin 2): involved in, IDA PMID:25745997

Complexes and other annotated entities (1):
- Multimerin-2 complex: involved in, IDA PMID:25745997

Further genes annotated to more specific terms (33):
- LIF (LIF interleukin 6 family cytokine)
- STOX1 (storkhead box 1)
- LHX1 (LIM homeobox 1)
- PAX2 (paired box 2)
- SMO (smoothened, frizzled class receptor)
- PIK3CD (phosphatidylinositol-4,5-bisphosphate 3-kinase catalytic subunit delta)
- CTNNB1 (catenin beta 1)
- MAGED1 (MAGE family member D1)
- WNT5B (Wnt family member 5B)
- LBX2 (ladybird homeobox 2)
- ITGAX (integrin subunit alpha X)
- TGFB1 (transforming growth factor beta 1)
- SIX1 (SIX homeobox 1)
- GDNF (glial cell derived neurotrophic factor)
- PAX8 (paired box 8)
- SIX4 (SIX homeobox 4)
- MDK (midkine)
- AGT (angiotensinogen)
- ABL1 (ABL proto-oncogene 1, non-receptor tyrosine kinase)
- EGF (epidermal growth factor)
- GATA3 (GATA binding protein 3)
- LGR4 (leucine rich repeat containing G protein-coupled receptor 4)
- NOG (noggin)
- AGTR2 (angiotensin II receptor type 2)
- FGF2 (fibroblast growth factor 2)
- SOX8 (SRY-box transcription factor 8)
- BMP4 (bone morphogenetic protein 4)
- SIRT6 (sirtuin 6)
- SOX9 (SRY-box transcription factor 9)
- VEGFA (vascular endothelial growth factor A)
- HOXB7 (homeobox B7)
- GREM1 (gremlin 1, DAN family BMP antagonist)
- LCN2 (lipocalin 2)
